Organism: Bradyrhizobium diazoefficiens USDA 110
Source: iModulonDB, dataset modulome
Method: independent component analysis of an RNA expression compendium
Expression variance explained: 1.18%

Member genes:
- bll4766
- bll2956
- bll3014
- blr2812
- blr2169
- bll3015
- bll3013
- blr2167
- bll3016
- bll5137
- blr5149
- bll3987
- bll6697
- blr2170
- blr1415
- bll5460
- blr5603
- blr2811
- bll2723
- blr1108
- bll4398
- blr5601
- bll3359
- bll7610
- bll3874
- bsr5148
- bll7407
- blr5047
- blr2857
- blr5594
- blr4156
- bll2740
- bll0839
- blr3686
- blr5602
- blr6590
- blr3104
- bll5511
- blr7060
- blr2858
- bll4510
- bll0175
- blr5597
- bll7929
- blr0117
- bll7930
- blr1352
- blr7006
- blr7589

iModulon: bll2166 iModulon
Regulator: bll2166
Function: Amino acid transport
Category: Amino acid
Overlap with the known regulon: precision 6%, recall 50%
